Organism: Xenopus tropicalis
Source: Gene Ontology annotations
Aspect: biological process
Evidence codes: IEA electronic annotation

Genes annotated directly (1):
- LOC116407961 (uncharacterized LOC116407961): acts upstream of or within, IEA

Further genes annotated to more specific terms (1):
- pgbd5 (piggyBac transposable element derived 5)

GO term: DNA transposition
A type of transposition in which a transposable element (transposon) is moved to another part of a genome, either by a cut-and-paste mechanism or a replicative mechanism.
Identifier: GO:0006313
Synonyms: Class II transposition; transposition, DNA-mediated
Parent terms: is a DNA recombination; is a transposition
Child terms with annotated genes: non-replicative DNA transposition (1)
